Organism: Homo sapiens
Source: Harmonizome dataset GeneRIF Biological Term Annotations
Set type: biological term
Association: gene-biological term associations from literature-supported statements describing functions of genes
Measurement: association by literature curation

Genes (23):
ABCA4, ARHGEF7, ARR3, CEP290, FKBP4, GNAT2, GUCA1A, GUCY2D, KIF21A, LIMK1, OPN1LW, OPN4, PROM1, RAC1, RDH8, RELN, RGS9, RGS9BP, RPE65, RPGR, SEMA3A, TULP1, ZBED4

Set: cones
